Gene set: UBA1
Species: Homo sapiens
Database: Harmonizome dataset Pathway Commons Protein-Protein Interactions
Description: ubiquitin-like modifier activating enzyme 1. The protein encoded by this gene catalyzes the first step in ubiquitin conjugation to mark cellular proteins for degradation. This gene complements an X-linked mouse temperature-sensitive defect in DNA synthesis, and thus may function in DNA repair. It is part of a gene cluster on chromosome Xp11.23. Alternatively spliced transcript variants that encode the same protein have been described. [provided by RefSeq, Jul 2008] (NCBI Entrez Gene Database, 7317)
Link: http://www.ncbi.nlm.nih.gov/gene/7317
Set type: interacting protein
Association: protein-protein associations from low-throughput or high-throughput protein-protein interaction data
Measurement: association by data aggregation

Genes (1042):
AARS1 ABCA1 ABCA9 ABCB1 ABCD1 ABRA ACACA ACACB ACLY ACOT8 ACSL4 ACSS2 ACTA2 ACTB ACTC1 ACTG1 ACTG2 ACTN1 ACTN2 ACTN3 ACTN4 ADAMTS20 ADK ADNP AFG3L2
AGK AGPAT1 AGPAT5 AGR2 AHCY AHNAK AHNAK2 AIFM2 AIMP1 AIMP2 AJAP1 ALAD ALDH18A1 ALDH1L2 ALDH2 ALDOA ALPK3 ALYREF ANLN ANPEP ANXA11 ANXA2 ANXA5 ANXA7 AP1B1
AP2B1 AP3B1 AP3S1 AP4B1 APEH ARCN1 ARF1 ARF3 ARFGAP1 ARFGEF2 ARG1 ARHGAP1 ARHGAP4 ARHGDIB ARHGEF2 ARHGEF7 ARID4B ARID5B ARRB1 ASAH1 ASB1 ASB12 ASB2 ASS1 ATAD1
ATAD3A ATAD3C ATG7 ATIC ATL3 ATM ATP1A1 ATP1A2 ATP1A3 ATP1A4 ATP2A1 ATP2A2 ATP2A3 ATP2B1 ATP2B2 ATP2B3 ATP2B4 ATP4A ATP5F1A ATP5F1B ATP5F1C ATP5PO ATP6V1A ATP6V1B2 ATP6V1D
ATP6V1H ATXN10 BABAM2 BAG3 BAG6 BAHCC1 BICRA BIRC2 BIRC3 BPNT1 BPTF BRD10 BRWD1 BTRC BUB1 BUB3 BZW1 BZW2 C11orf58 C11orf68 C4A CACNA1G CACYBP CALCOCO2 CALD1
CALR CAMK2D CAND1 CAND2 CANX CAP1 CAPG CAPN2 CAPRIN1 CAPZA1 CAPZA2 CAPZB CARD9 CARS1 CASP3 CAT CAVIN3 CBFB CBR1 CBS CCDC22 CCM2L CCT2 CCT3 CCT4
CCT5 CCT6A CCT7 CCT8 CD9 CDC26 CDC34 CDC37 CDC42EP1 CDK1 CDK2 CDK5RAP2 CDKN1B CDV3 CENPV CEP170 CEP55 CES2 CFAP91 CFL1 CHAF1B CHI3L1 CIAO2B CKAP4 CKB
CKMT1A CKS1B CLEC11A CLGN CLSTN1 CLTA CLTC CLTCL1 CNOT10 CNOT11 CNOT3 CNOT4 CNTN5 COASY COG1 COG4 COG6 COLGALT1 COPA COPB1 COPB2 COPE COPG1 COPG2 COPS2
COPS3 COPS4 COPS5 COPS6 COPS7A COPS7B COPS8 COPZ1 CORO7 CPSF2 CPSF6 CPT1A CREB3L1 CREB3L2 CROCC CSDE1 CSE1L CSF1 CSMD2 CSTF3 CTBP1 CTNNB1 CTPS1 CTPS2 CTR9
CUL1 CUL2 CUL3 CUL4A CUL4B CUL5 CYBA CYFIP1 CYFIP2 CYP2U1 CYRIA CYRIB DACT1 DARS1 DCAF7 DCTN2 DDB1 DDOST DDX1 DDX24 DDX39A DDX39B DDX3X DDX47 DDX5
DDX51 DENND3 DENND6B DHCR24 DHCR7 DHX15 DHX58 DHX9 DIP2B DIRAS2 DLST DNAAF5 DNAH8 DNAJA1 DNAJA2 DNAJB12 DNAJC9 DNM1 DNM1L DNM2 DNM3 DNPH1 DOCK8 DPM1 DPYSL2
DRG1 DSP DSTN DTYMK DUSP15 DYNC1H1 DYNC1I2 DYNC1LI1 DYNC1LI2 DYNLRB1 ECHS1 ECPAS EEF1A1 EEF1AKMT3 EEF1B2 EEF1D EEF1G EEF2 EFHD2 EFTUD2 EHD1 EHHADH EIF3B EIF3D EIF3F
EIF3H EIF3M EIF4A1 EIF4A2 EIF4A3 EIF4G1 EIF4G3 EIF5B ELFN1 ELMO1 ELMO2 ENO1 EP400 EPB41L2 EPC1 EPRS1 ERBIN ERGIC3 ERLIN1 ERLIN2 ERP44 ESYT1 ESYT2 ETV3 ETV6
EXOC4 EXOC5 EXOSC1 EZR FAF2 FAM117B FANCD2 FANCI FANCM FAR1 FASN FASTKD1 FBL FDFT1 FERMT3 FH FIG4 FKBP8 FLNA FLNB FLNC FN1 FNTB FOSL2 FOXC2
FRMD6 FRMPD4 FUBP1 FUS FZD10 FZR1 G3BP1 G6PD GABRR1 GALK1 GAN GANAB GAPDH GARS1 GART GDI1 GDI2 GEMIN5 GFM1 GFPT1 GFPT2 GLMN GMPS GNA12 GNA13
GNAI2 GNAI3 GNAL GNAO1 GNAS GNAT3 GNE GOT2 GPA33 GPI GPN1 GPR158 GRB2 GRK2 GRK3 GSK3B GTF3C4 H1-1 H1-2 H1-4 H2AC4 H2AZ1 H2BC14 H3-3A HADHA
HADHB HARS1 HAT1 HCFC2 HDAC5 HDDC2 HEATR1 HEATR3 HEMGN HGS HIRA HK1 HMGB1 HNRNPA1 HNRNPA3 HNRNPAB HNRNPC HNRNPD HNRNPH1 HNRNPK HNRNPM HNRNPR HNRNPU HOXA10 HOXB5
HSD17B4 HSP90AA1 HSP90AA2P HSP90AA4P HSP90AB1 HSP90AB2P HSP90AB4P HSP90B1 HSPA1B HSPA5 HSPA9 HSPB1 HSPD1 HSPH1 HUWE1 IARS1 IARS2 IDH1 IDH2 IGF2BP2 IKBIP IKBKB IKBKG IL16 IL1B
ILF3 ILKAP IMMT IMPDH2 INSM1 IPO4 IPO5 IPO7 IPO8 IPO9 IQGAP1 IQGAP2 IQGAP3 ISG15 ITGAL ITGB2 JUN KALRN KANK2 KARS1 KCNG3 KCTD12 KHSRP KIAA0319 KIF12
KIF20B KIF5A KIF5B KIF5C KLC1 KLC4 KLF10 KMT2A KNTC1 KPNB1 KTN1 LANCL1 LAP3 LARS1 LASP1 LBX2 LCN12 LCP1 LDHA LDHB LGALS1 LGALS4 LGALS7B LIMS1 LMAN2
LOX LPCAT1 LPCAT2 LRP1B LRPPRC LRRC8C LTN1 LUZP1 M6PR MAGEA2 MAGEB10 MAGEC2 MAGI1 MAP1A MAP3K1 MAP3K5 MAP3K7 MAP7 MAP7D1 MAPK1 MAPK13 MAPK3 MAPK8 MARCKS MARS1
MAST4 MATN4 MAX MC1R MCF2L2 MCM2 MCM3 MCM4 MCM6 MCTP2 MCTS1 MDH1 MDH2 MDM2 MDM4 MED12L MFHAS1 MGMT MIB1 MIDEAS MINPP1 MNDA MOGS MRGBP MROH1
MRPL14 MRTFA MSH2 MSN MTA2 MTHFD1 MTRF1 MUC3A MUC5AC MVB12A MX1 MYC MYG1 MYH11 MYH14 MYH9 MYL12B MYL6 MYL6B MYO18A MYO1B MYO1C MYO1D MYO1E MYO1F
MYO6 NACA4P NADSYN1 NAIP NANS NAP1L1 NAP1L4 NASP NAV3 NCAPG NCKAP1 NCKAP1L NCOR1 NCOR2 NCSTN NDUFS1 NEDD4 NEDD8 NEK9 NFIL3 NFKB2 NIBAN1 NMD3 NME1 NOMO1
NOMO2 NONO NPC1L1 NPM1 NPR1 NPTX2 NRDC NSF NSUN2 NTPCR NUCLEOLIN NUDC NUMA1 NUP98 OBSCN OGDH OGDHL OLA1 OPHN1 OPLAH OSBP OTUB1 OTUD4 OTULINL OXSR1
P4HB PA2G4 PABPC1 PABPC3 PABPC4 PADI2 PAICS PALD1 PARP1 PCBP1 PCBP2 PCNA PDCD6 PDCD6IP PDHA1 PDHA2 PDHB PDIA3 PDIA4 PDIA6 PDLIM4 PDS5B PDXK PFDN2 PFKFB2
PFKL PFKM PFKP PFN1 PGAM1 PGD PGK1 PHB1 PHF20 PHF6 PHGDH PIAS3 PIP PIP4K2C PITX2 PKM PLA2G4A PLAA PLCD3 PLEK2 PLEKHH1 PLIN3 PLOD1 PLOD2 PLS1
PLS3 PML POLD1 POLG POLR3A POP4 PPA1 PPA2 PPIA PPIB PPIP5K2 PPP1CA PPP1CB PPP1CC PPP2CB PPP2R1A PPP2R2A PPP2R3B PPT1 PRDX1 PRDX6 PREX2 PRG4 PRKACA PRKACB
PRKAG1 PRKAR1B PRKCA PRKCD PRKD1 PRKDC PRMT1 PRMT5 PRPS2 PRR11 PRR4 PRRC2A PSAT1 PSMA3 PSMB5 PSMC1 PSMC3 PSMC4 PSMC5 PSMC6 PSMD1 PSMD11 PSMD12 PSMD13 PSMD14
PSMD2 PSMD3 PSMD6 PSMD7 PTBP1 PTER PTK2B PYGB QARS QPCTL RAB10 RAB11A RAB11B RAB11FIP5 RAB5B RAB5C RAB7A RAC1 RAC2 RACK1 RAD21 RAD23A RAD23B RAD50 RAG1
RALGAPA1 RAN RANBP6 RARS1 RBBP4 RBCK1 RBFA RBFOX2 RBM10 RBM39 RBMX RBX1 RCC2 RCN1 RFX7 RIC8A RIMS2 RNF20 RNF31 RNF40 RNF7 RNH1 RNPEP RPL26L1 RPL5
RPL7 RPLP0 RPLP2 RPP30 RPRD2 RPS14 RPS16 RPS2 RPS21 RPS27A RPS27L RPS3 RPS3A RPS4X RPS6 RPS6KA1 RPS6KA2 RPS6KA3 RPSA RRM1 RRP1B RSU1 RUNX1 RUNX2 RUVBL2
SACS SAMD9L SART3 SBNO2 SCAMP3 SCCPDH SCFD2 SCP2 SCYL1 SDF4 SDHA SEC11C SEC23A SEC23B SEC63 SEMA3F SEPTIN2 SEPTIN7 SEPTIN9 SERBP1 SERPINB1 SERPINB6 SERPINB8 SERPINH1 SET
SETX SF3A1 SFPQ SFXN3 SGO2 SGTA SH3BP1 SH3RF1 SHANK2 SHE SIPA1L3 SKIC8 SKP1 SKP2 SLC1A5 SLC25A10 SLC25A12 SLC25A13 SLC25A24 SLC30A7 SLC3A2 SLC7A5 SMAD5 SMARCA5 SMARCB1
SMC6 SMG1 SMTN SMYD4 SNRPD2 SNRPF SNX19 SNX2 SP100 SPATA31H1 SPTAN1 SPTBN1 SQOR SRP14 SRP68 SRP72 SRPRA SRSF1 SRSF6 ST13P4 ST6GALNAC6 STARD10 STAT1 STAT3 STIP1
STRAP STRN3 STXBP2 SUCLA2 SUCLG1 SUCLG2 SUMO2 SUMO3 SUN2 SUPT16H SURF4 SYCP1 SYNCRIP SYNE1 TAB1 TAF15 TAF2 TAF9 TAGLN2 TALDO1 TANK TARS1 TBL2 TCP1 TDG
TECR TENM2 TEX2 TFG TFRC TIMM50 TKFC TKT TLN1 TMCC2 TMEM131L TMPO TMPRSS11A TNFRSF18 TNPO1 TNPO2 TNR TNS2 TP53 TP53I3 TPH1 TPM3 TPP1 TPT1 TRABD2A
TRAF1 TRAF2 TRAF3 TRAF6 TRAK1 TRAP1 TRIM25 TRIM28 TRIP13 TRPM1 TRRAP TSSC4 TTC19 TTC39B TUBA4A TUBAL3 TUBB1 TUBB3 TUBB4A TUBB6 TUBB8 TUFM TXLNG TXN TYSND1
UBA52 UBA6 UBA7 UBB UBC UBD UBE2A UBE2B UBE2C UBE2D1 UBE2D2 UBE2D3 UBE2E1 UBE2E2 UBE2E3 UBE2G1 UBE2G2 UBE2H UBE2I UBE2J1 UBE2K UBE2L3 UBE2N UBE2O UBE2R2
UBE2S UBE2T UBE2W UBE3C UBQLN1 UBR4 UBR5 UBTF UBXN1 UNC45A UQCRC2 UQCRFS1 USH1C USP10 USP15 USP36 USP48 USP7 USP9X VAC14 VARS1 VCP VDAC2 VPS35 VSNL1
WASHC5 WDFY3 WDR1 WDR11 WDR73 WDR77 WDR82 WIPF1 XKRX XPNPEP1 XPO1 XPO4 XPO5 XPO7 XPOT XRCC4 XRCC5 XRCC6 XYLT1 YAF2 YBX1 YWHAB YWHAE YWHAG YWHAZ
ZBTB18 ZBTB40 ZC3H18 ZC3H7B ZFHX3 ZMPSTE24 ZNF106 ZNF20 ZNF25 ZNF354B ZNF541 ZNF586 ZNF703 ZNF740 ZW10 ZWILCH ZZEF1
